Organism: Homo sapiens
Source: ChEA3 tissue library, upper GI
Content: genes co-expressed with the factor in samples of this tissue

Co-expressed genes (300):
STAU1, CHCHD2, HOXD11, NEK2P4, C1QL4, SLC9A3P2, VAX2, SSTR5, EGFR, RP5-961K14.1, HMX1, MYBL2, PSPHP1, CDH3, SCD, SLC25A5P5, XRCC6P2, HOXD12, ALX4, SRP9P1, KRT9, GEMIN8P4, TLX1, ABHD17AP4, MTX1LP,
GJA3, PAX7, PPIAP9, RP11-989E6.13, YBX1P2, YWHAZP2, COL17A1, TEX19, DUSP5P1, IQCJ-SCHIP1, RP11-343C2.11, ULBP3, FOXM1, PKM, RANP1, TIGD3, TSSK6, ALG1L6P, CRYBB2, AC018641.7, ANXA2P1, AL021546.6, HSPE1P3, RP11-146E13.5, RP11-5P18.10,
CCT5, SSU72L5, LHX3, VOPP1, RP11-262H14.5, INHA, EIF5A, KLK14, PFN1, HOXD13, CHCHD2P8, HOXC13, PDIA3, CDC25B, HOXC10, POTEF, KRT74, POLD2P1, RP11-603B24.2, KRT8P14, RP11-540B6.2, SSU72L2, RP11-500M8.7, HDGF, NRG1,
GTF2IP5, HMGA1P8, FAM201B, RP4-641G12.4, SUMF2, KPNA2, FSCN1, DEFB126, CCT5P2, KRT18P28, CCT6A, RP11-216L13.21, HNRNPA3P10, EN1, YWHAG, MCM7, FIBCD1, AC078899.1, FAM53A, SPANXA1, SPANXA2, FASN, RP11-244F12.1, HNRNPA1P8, GAPDHP38,
KLK6, HNRNPA1P26, AHCY, EEF1A1P16, MYOF, PADI3, BNIP3P11, ARTN, HOXC9, YBX1, GAPDHP65, EIF4H, LMNB1, UBQLN4P1, ESPNL, NCAPD2, TAS2R38, LDHA, ACTBP1, XRCC6, ANKRD63, KCNJ5-AS1, HNRNPA3P12, NECAB2, HTR6,
TPX2, PLK1, RANP6, RP11-571M6.15, RP11-61N20.3, ANLN, SAPCD2, PRPS1P2, VAV2, TSSK5P, EMX1, SPANXC, WNT3A, GOLGA8K, G6PD, GOT2, RANGAP1, NUTM2F, KRT8P13, WNT7B, MSN, AC090945.1, CTC-308K20.3, GAPDHP58, RP11-1035H13.3,
ALPP, CYP2F2P, SNRPB, OR7C2, GAPDHP69, OAS3, SCDP1, GAPDH, CHCHD2P2, POTEKP, NUP210, HNRNPA1P59, EIF4A1P7, AJUBA, DARS2, SLC3A2, SH2D2A, IRAK1, KRT8P5, KRT8P48, OXCT2, ACTL8, CSE1L, GALNT18, LPCAT1,
RPSAP76, PKMP5, RP11-550F7.1, XRCC6P5, GNB2, RPL9P29, RPN2, KLK9, ITGA6, HNRNPA1P28, PRNP, NSUN2, TAGLN2, YWHAZP4, H2BW1, ZNF572, ST13P4, HSPE1-MOB4, PPIAL4C, PCNPP1, FUBP3, CCT3, CEP55, TVP23C-CDRT4, NUP188,
EIF5AP4, NKX1-2, HK2P1, RP11-447H19.1, HSPD1, RP3-323B6.1, RP11-390G14.1, SNRPFP1, RP11-458F8.1, CTD-2033A16.2, FERMT1, AC097711.1, ARF3, EEF1A2, SHMT2, TPI1P2, MTSS2, RBMXP2, MMP14, RP11-34P13.16, RP11-274B21.4, RP11-565P22.6, RP4-738P11.4, PXN, TOMM34,
PSPH, TPD52L2, SPANXD, POM121, UCN2, OLR1, IRX2-DT, AC002985.3, SENP3-EIF4A1, TUBB4B, HNRNPA3P1, ITGB4, ELF4, ST13P13, ANXA2P3, ZNF488, HOXD9, AK4, PRR25, ZNF280A, TIMCCP1, SLC35G6, KRT8P32, CAPN1, SETP14,
LGALS3BP, ISG15, ACTG1P11, ACTG1P2, ADRA1B, RP11-293I14.2, SLC25A5, MCM4, CS, HSPD1P5, CCDC187, VSTM5, RPS4XP3, ST13P12, ACTG1P24, ISY1-RAB43, SLC7A5, KRT8P8, UGT1A6, PKDREJ, DAMA-236L13.20, SAR1AP1, OR2AG2, B4GALT5, CTB-52I2.4,
PGAM1, EIF3B, SLC7A8, MATN3, PPP1R26, RP11-630I5.1, BNC1, AC005336.4, TUBB2BP1, KRT8P7, OPN5, OR4K11P, NAA11, MYH9, RFWD3, CEACAMP3, CYCSP39, TPTE2P3, RP11-598P20.3, RP11-761N21.2, KDM1A, WNT10A, RHBDD2, GARS1, KCNH4

Transcription factor: HOXD10 (homeobox D10)
